RNA binding (GO:0003723)
Caenorhabditis elegans, WormEnrichr library Coexpression Predicted GO Molecular Function 2018

Set type: genes predicted for the term from their co-expression with genes already linked to it

Genes (26):
ani-1, bub-3, ced-9, chk-1, crn-1, cyk-4, dscc-1, icp-1, lin-54, mcm-10, mes-4, pig-1, plk-1, pola-1, rfc-3, rpa-2, rpb-3, scc-1, ska-1, smgl-2, swsn-2.2, T07F8.4, tim-1, tipn-1, unc-59,
zen-4
